Organism: Homo sapiens
Source: Harmonizome dataset GO Molecular Function Annotations 2025
Set type: molecular function
Association: gene-molecular function associations from curated gene annotations
Measurement: association by literature curation

Genes (15):
HEMK2, KMT5A, KMT5B, KMT5C, NSD1, NSD2, PRMT1, PRMT3, PRMT5, PRMT6, PRMT7, PRMT8, SETD4, SMYD3, SMYD5

Gene list: histone H4 methyltransferase activity
Link: http://amigo.geneontology.org/amigo/term/GO:0140939
